Organism: Drosophila melanogaster
Source: FlyEnrichr library GO Biological Process GeneRIF
Set type: genes linked to the term through PubMed papers that mention both

Genes (11):
- ato (atonal)
- CadN (Cadherin-N)
- dpp (decapentaplegic)
- Egfr (Epidermal growth factor receptor)
- emc (extra macrochaetae)
- eya (eyes absent)
- gl (glass)
- N (Notch)
- OSCP1 (Organic solute carrier partner 1)
- rst (roughest)
- wg (wingless)

Gene list: regulation of compound eye photoreceptor development (GO:0045314)
